# FENTICLOR

Organism: Homo sapiens
Source: Probes & Drugs

Targets (19):
- ALDH1A1 (aldehyde dehydrogenase 1 family member A1): biochemical pActivity 5.4
- ALOX15 (arachidonate 15-lipoxygenase): biochemical pActivity 5.4
- ATG4B (autophagy related 4B cysteine peptidase): biochemical pActivity 4.96
- CYP2C19 (cytochrome P450 family 2 subfamily C member 19): biochemical pActivity 7.1
- CYP2C9 (cytochrome P450 family 2 subfamily C member 9): biochemical pActivity 6.4
- CYP2D6 (cytochrome P450 family 2 subfamily D member 6 (gene/pseudogene)): biochemical pActivity 5.5
- CYP3A4 (cytochrome P450 family 3 subfamily A member 4): biochemical pActivity 4.5
- HIF1A (hypoxia inducible factor 1 subunit alpha): biochemical pActivity 4.4
- HPGD (15-hydroxyprostaglandin dehydrogenase): biochemical pActivity 5.45
- HSD17B10 (hydroxysteroid 17-beta dehydrogenase 10): biochemical pActivity 5.5
- HSP90AA1 (heat shock protein 90 alpha family class A member 1): biochemical pActivity 5.39
- HTT (huntingtin): biochemical pActivity 4.8
- KMT2A (lysine methyltransferase 2A): biochemical pActivity 4.45
- LEF: biochemical pActivity 5.3
- MEN1 (menin 1): biochemical pActivity 4.45
- OPG116: biochemical pActivity 4.42
- PF3D7_1443900: biochemical pActivity 5.51
- PLA2G1B (phospholipase A2 group IB): biochemical pActivity 4.82
- RORC (RAR related orphan receptor C): biochemical pActivity 5.15
